Organism: Schizosaccharomyces pombe
Source: Gene Ontology annotations
Aspect: biological process
Evidence codes: EXP inferred from experiment; IBA biological aspect of ancestor; IEA electronic annotation; IMP mutant phenotype

Genes annotated directly (4):
- trp1 (anthranilate synthase component II): involved in, IMP PMID:24186364; IBA; IEA
- trp2 (tryptophan synthase): involved in, IEA; IBA
- trp3 (anthranilate synthase component I): involved in, EXP PMID:17248775; IEA; IBA
- trp4 (phosphoribosylanthranilate transferase Trp4): involved in, EXP PMID:17248775; IEA; IBA

GO term: L-tryptophan biosynthetic process
The chemical reactions and pathways resulting in the formation of L-tryptophan, the chiral amino acid 2-amino-3-(1H-indol-3-yl)propanoic acid; L-tryptophan is synthesized from chorismate via anthranilate.
Identifier: GO:0000162
Synonyms: aromatic amino acid family biosynthetic process, anthranilate pathway; L-tryptophan anabolism; L-tryptophan biosynthesis; tryptophan formation
Parent terms: is a aromatic amino acid biosynthetic process; is a indolalkylamine biosynthetic process; is a erythrose 4-phosphate/phosphoenolpyruvate family amino acid biosynthetic process
